Organism: Rattus norvegicus
Source: Rat Genome Database disease ontology annotations
Evidence codes: ISO sequence orthology

Genes annotated directly (1):
- Arid1a (AT-rich interaction domain 1A): ISO from OMIM; ISO from ClinVar PMID:18414213

Disease: Coffin-Siris syndrome 2
A Coffin-Siris syndrome that has material basis in an autosomal dominant mutation of the ARID1A gene on chromosome 1p36.11.
Identifier: DOID:0070044
Synonyms: ARID1A-RELATED BAFOPATHY; ARID1A-RELATED CONDITION; autosomal dominant mental retardation 14; CSS2; INTELLECTUAL DISABILITY, AUTOSOMAL DOMINANT 14; MRD14
Parent terms: is a Coffin-Siris syndrome
